microRNA set: TFIID-class transcription factor complex binding (GO:0001094)
Species: Homo sapiens
Database: miEAA, GO Annotations indirect mature

microRNAs (207):
hsa-miR-6785-5p, hsa-miR-300, hsa-let-7f-5p, hsa-miR-2110, hsa-miR-4271, hsa-miR-4286, hsa-miR-6756-5p, hsa-miR-450a-1-3p, hsa-miR-125b-5p, hsa-miR-30c-5p, hsa-let-7b-5p, hsa-miR-6799-5p, hsa-miR-125a-5p, hsa-miR-6825-5p, hsa-miR-6882-5p, hsa-miR-377-3p, hsa-miR-545-5p, hsa-miR-92a-2-5p, hsa-miR-1207-5p, hsa-miR-1264, hsa-miR-605-5p, hsa-miR-18a-3p, hsa-miR-6831-5p, hsa-miR-1233-5p, hsa-miR-28-5p,
hsa-miR-6883-5p, hsa-miR-1207-3p, hsa-miR-6797-5p, hsa-miR-10b-5p, hsa-miR-20a-5p, hsa-miR-124-3p, hsa-miR-3122, hsa-miR-4774-3p, hsa-miR-30b-5p, hsa-miR-7110-5p, hsa-miR-4761-5p, hsa-miR-4795-5p, hsa-let-7c-5p, hsa-miR-3152-5p, hsa-miR-6751-5p, hsa-miR-4682, hsa-miR-30e-5p, hsa-miR-221-3p, hsa-miR-223-3p, hsa-miR-106b-5p, hsa-miR-296-3p, hsa-miR-194-3p, hsa-miR-125b-1-3p, hsa-miR-4697-3p, hsa-miR-1285-3p,
hsa-miR-504-5p, hsa-miR-6127, hsa-miR-4276, hsa-miR-505-5p, hsa-miR-4699-5p, hsa-miR-155-3p, hsa-miR-4725-3p, hsa-miR-200a-3p, hsa-miR-1227-3p, hsa-miR-214-5p, hsa-miR-1296-3p, hsa-miR-6133, hsa-miR-383-5p, hsa-miR-7977, hsa-miR-937-5p, hsa-miR-4531, hsa-miR-518c-3p, hsa-miR-6752-5p, hsa-miR-663a, hsa-miR-5003-5p, hsa-miR-30b-3p, hsa-miR-6807-5p, hsa-miR-513b-3p, hsa-miR-1258, hsa-miR-4651,
hsa-miR-19a-3p, hsa-miR-99b-5p, hsa-let-7g-5p, hsa-miR-410-3p, hsa-let-7a-5p, hsa-miR-6780b-5p, hsa-miR-1225-3p, hsa-miR-6499-3p, hsa-miR-30d-5p, hsa-miR-92b-3p, hsa-miR-29a-3p, hsa-miR-3927-3p, hsa-miR-377-5p, hsa-miR-6780a-5p, hsa-miR-6778-5p, hsa-miR-375-3p, hsa-miR-7150, hsa-miR-6835-5p, hsa-let-7d-5p, hsa-miR-15a-5p, hsa-miR-6788-5p, hsa-miR-26a-1-3p, hsa-miR-5196-3p, hsa-miR-6840-3p, hsa-miR-150-3p,
hsa-miR-92a-1-5p, hsa-miR-6889-3p, hsa-miR-27a-3p, hsa-miR-30c-2-3p, hsa-miR-485-5p, hsa-miR-638, hsa-miR-383-3p, hsa-miR-4500, hsa-miR-214-3p, hsa-miR-30a-5p, hsa-miR-887-5p, hsa-miR-5089-5p, hsa-miR-4510, hsa-miR-34a-5p, hsa-miR-3065-5p, hsa-miR-181a-5p, hsa-miR-3689b-3p, hsa-miR-1273h-5p, hsa-miR-25-3p, hsa-miR-1249-5p, hsa-miR-3689c, hsa-miR-6513-5p, hsa-miR-1972, hsa-miR-1197, hsa-miR-3165,
hsa-miR-4650-5p, hsa-miR-149-3p, hsa-miR-339-5p, hsa-miR-622, hsa-miR-8085, hsa-miR-30c-1-3p, hsa-miR-6779-5p, hsa-miR-16-1-3p, hsa-miR-491-5p, hsa-miR-17-5p, hsa-let-7i-5p, hsa-miR-4458, hsa-miR-6130, hsa-miR-324-5p, hsa-miR-151a-5p, hsa-miR-18a-5p, hsa-miR-612, hsa-miR-149-5p, hsa-miR-7106-5p, hsa-miR-4728-5p, hsa-miR-4516, hsa-miR-6749-3p, hsa-miR-6842-5p, hsa-miR-19b-3p, hsa-miR-6722-3p,
hsa-miR-1228-3p, hsa-miR-8071, hsa-miR-6129, hsa-miR-4677-3p, hsa-miR-6516-5p, hsa-miR-5702, hsa-miR-5587-3p, hsa-miR-5197-5p, hsa-miR-16-5p, hsa-miR-615-3p, hsa-miR-660-3p, hsa-miR-185-5p, hsa-miR-4644, hsa-miR-330-3p, hsa-miR-665, hsa-miR-4775, hsa-miR-4434, hsa-miR-4306, hsa-miR-6880-5p, hsa-miR-3529-3p, hsa-miR-1-3p, hsa-miR-5193, hsa-miR-455-3p, hsa-miR-608, hsa-miR-130b-3p,
hsa-miR-4736, hsa-miR-3689a-3p, hsa-miR-6760-5p, hsa-miR-26a-5p, hsa-miR-4645-3p, hsa-miR-3117-3p, hsa-miR-625-5p, hsa-miR-98-5p, hsa-miR-4763-3p, hsa-miR-222-3p, hsa-miR-24-3p, hsa-miR-6766-5p, hsa-miR-4284, hsa-miR-5693, hsa-miR-6783-5p, hsa-miR-106a-5p, hsa-miR-4451, hsa-miR-670-5p, hsa-miR-550b-2-5p, hsa-let-7e-5p, hsa-miR-28-3p, hsa-miR-181b-5p, hsa-miR-5703, hsa-miR-6086, hsa-miR-6803-5p,
hsa-miR-454-3p, hsa-miR-1909-3p, hsa-miR-150-5p, hsa-miR-1247-3p, hsa-miR-2467-5p, hsa-miR-3913-5p, hsa-miR-6731-5p
